Phenotype: replicative lifespan: normal
Species: Saccharomyces cerevisiae S288C
Database: Saccharomyces Genome Database phenotype annotations
Description: The number of divisions that a cell undergoes before dying.

Genes whose perturbation gives this phenotype (10):
- ERG6 (sterol 24-C-methyltransferase): null, classical genetics, low pH (pH 3.5) | caloric restriction, low pH restores caloric restriction-triggered life-span extension PMID:18690010
- HST2 (histone deacetylase HST2): null, classical genetics PMID:17129213
- HXK2 (hexokinase 2): null, classical genetics, replicative lifespan is similar to that observed in wt cells, as opposed to the S288C background whe PMID:36640349
- MXR2 (peptide-methionine (R)-S-oxide reductase): null, classical genetics, little effect relative to wildtype, in contrast to decrease in mxr1 null mutant PMID:15141092; overexpression, classical genetics, little effect relative to wildtype, in contrast to increase in MXR1 overexpressor PMID:15141092
- POL1 (DNA-directed DNA polymerase alpha catalytic subunit POL1): null, classical genetics, permissive temperature (30°C) PMID:12024027
- RAS1 (Ras family GTPase RAS1): overexpression, classical genetics PMID:8034612
- RPL20A (60S ribosomal protein eL20 RPL20A): null, classical genetics, in contrast, null mutation of paralog RPL20B increases replicative lifespan PMID:18423200
- RPL31B (60S ribosomal protein eL31 RPL31B): null, classical genetics, in contrast, null mutation of paralog RPL31A increases replicative lifespan PMID:18423200
- SIR4 (chromatin-silencing protein SIR4): null, homozygous diploid PMID:10521401
- WHI5 (transcriptional repressor WHI5): null, classical genetics, no significant difference in RLS compared to wt haploids PMID:32190787; null, homozygous diploid, no significant difference in RLS compared to wt diploids PMID:32190787
